Organism: Homo sapiens
Source: miEAA, miRTarBase mature

microRNAs (26):
hsa-miR-6838-5p hsa-miR-1324 hsa-miR-199a-3p hsa-miR-4524b-5p hsa-miR-145-3p hsa-miR-4524a-5p hsa-miR-3129-5p hsa-miR-335-5p hsa-miR-103a-3p hsa-miR-1244 hsa-miR-503-5p hsa-miR-193b-3p hsa-miR-497-5p hsa-miR-98-5p hsa-miR-374b-3p hsa-miR-16-5p hsa-miR-3908 hsa-miR-15b-5p hsa-miR-646 hsa-miR-195-5p hsa-miR-424-5p hsa-miR-15a-5p hsa-miR-4645-3p hsa-miR-199b-3p hsa-miR-101-5p
hsa-miR-580-5p

microRNA set: CDK17
